Organism: Homo sapiens
Source: ChEA3 tissue library, breast
Content: genes co-expressed with the factor in samples of this tissue

Co-expressed genes (300):
SIGLEC11, HAUS8, RBFOX3, AL360294.1, CSTP2, STKLD1, ZNF16, RP11-96K14.1, CRIP1, SNX18P23, C9orf85, PSTPIP1, STRC, PLEKHD1, GGT3P, CFC1B, ESCO1, GPHA2, ZNF526, AL928654.7, NPC1L1, RPS11P6, INKA2, RP11-203I2.2, OTOG,
FGF22, ACER1, GDF5-AS1, CES4A, MED15P7, GLI1, RP11-361M10.3, TECTB, RP4-810F7.1, UNGP1, RABL2B, AC213203.1, REXO1L3P, CTD-2343P13.1, OR6C4, HNRNPA1P40, MTCYBP10, MYCLP2, AF121897.4, HMGB4, TAAR5, ZP3, KRTAP10-10, OR52A1, AC073091.2,
ARL5AP2, CCDC187, MRPS33P3, RP11-278L15.4, P2RX6, HNRNPA1P69, OLIG3, CCDC149, RFPL3, NUTM1, KRTAP9-3, GAMTP2, RP4-593A12.1, OR52S1P, RP11-359P18.5, OR4R3P, RP11-478B9.3, LLNLF-136C3.1, ABC9-43961700F1.1, RP11-575G13.3, RP11-224O19.5, OR5B3, RP3-486D24.1, AC090505.5, DKKL1,
MED15P6, KRT18P4, AC069154.4, TMEM273, NEK4P2, TMEM97P2, EXOSC3P2, RP11-385M4.3, FEM1AP4, RP11-615I2.3, AC007136.1, RP11-544H14.1, KRTAP9-2, IGHV2OR16-5, RP11-158L12.2, RPS12P15, KCNK16, PRAMEF26, AKR1D1P1, MTND2P20, RP11-144A16.5, RP11-88L20.1, GGTLC4P, PRDX3P3, PRAMEF11,
AKR1B1P6, RP11-48O20.5, RP11-986E7.2, SOST, FAM220BP, RP11-118D22.3, CEACAMP5, FEM1AP2, RP11-21G20.4, QRSL1P2, ARGFXP1, IGKV2OR2-1, MIPEPP1, IGHV3OR16-16, CCL17, LINC02694, RP11-98P2.1, RP11-434C1.5, AC009014.3, KRTAP12-3, CTD-2008P7.7, AC073150.6, CDK20, AC004987.10, AC007908.1,
RP11-366M4.18, GGTLC5P, CA15P1, RP11-758H6.1, ZNF790, MTHFD2P4, RP11-98L5.5, RP11-12A20.4, RP11-427E4.1, RP11-278L15.3, MAGEB5, ELOCP32, RP11-638O6.1, RP4-614C10.1, FLYWCH1P1, DNAJB3P, CTD-2315A10.2, SPATA31C2, OR52B2, CTC-327F10.1, TBC1D22A, GSTA5, MTND4P21, ATOH1, HOXB1,
ANKRD63, OR51R1P, FLJ42102, CCNB1IP1P1, RP11-138A23.1, ELOCP30, AL133247.3, UNC93B6, BCLAF1P1, RP11-228G3.1, BNIP3P2, RP4-753D5.3, NUP210P1, RP11-841C19.4, FAM153B, HYAL6P, RP5-1059H15.1, CTD-2576F9.1, RAET1M, RAB9BP1, RP4-663N10.3, TP53TG3GP, C19orf84, MTND4P25, SLC25A53,
GPN2, CTD-2336O2.2, GOLGA2P1, RP11-813B8.2, RP11-295B17.6, CCDC140, DNAH3, RP11-265D19.7, CLUHP4, AC009541.1, HCN4, CICP13, OR8B12, PRDM15, GTF3AP6, RP11-365D9.1, GGT8P, RP11-740D6.3, CCNT2P1, RPL5P16, KRTAP9-8, GOLGA8S, ANKS6, AKR1B10P1, STRCP1,
TEX56P, ZNF599, MTND5P23, BPIFA4P, SEMA4F, FLACC1, GPR61, RFPL3S, JADE2, OR5AK3P, OR5AL1, CDIPTOSP, IGHVIII-67-4, RPL7P25, ACCS, KCNN3, RCC2P7, RP11-272M24.2, ZNF346, MTND6P10, PHKBP1, OR51I1, AC005077.5, OR1P1, DCAF13P3,
LMBR1L, PHB1P14, NME1P1, MROH3P, RP13-580B18.2, FEM1AP1, GAPDHP1, FDPSP3, GUCY2GP, PRPH, TRBV6-4, ZNF705G, RP11-344L13.1, PHB1P11, RP11-428F18.2, TPRKBP1, GAS2L2, VAX2, PIP5K1P2, CFL1P7, PHB1P2, RNF138P2, MCCD1P1, RP6-186E3.1, RNASE10,
TPTE2, SRMP1, TESPA1, FSD1, LGALS17A, FAM153A, C1orf94, MS4A4E, ZNF19, SLC6A17, RCC2P5, RP11-249C24.12, EIF2AP4, PGBP, GGTLC3, OR10AF1P, LRRC37A7P, PRAMEF17, RP11-507J18.1, LRMDA, RNF113B, RP3-455E7.1, YRDCP2, AF003529.2, RP11-468N14.10,
IDO2, OR52E2, AC074117.13, RP11-191L9.5, VSIG1, CRHR2, LILRP1, RP4-609E1.2, SATL1, AC006033.22, TMEM210, GRAMD4P1, LILRA6, AC020983.5, RILP, GPBAR1, KLF8, SPATA22, ANKRD7, SPDYE19P, ZNF726, ZNF214, IL31RA, DNAAF6, RPL23AP54

Transcription factor: ZSCAN10 (zinc finger and SCAN domain containing 10)
